Organism: Xenopus tropicalis
Source: Alliance of Genome Resources disease annotations
Evidence codes: IEA electronic annotation

Associated genes (1):
- gpc6 (glypican 6): implicated via orthology, IEA based on GPC6 (Hsa)

Disease: omodysplasia 1
An omodysplasia that is characterized by severe congenital micromelia with shortening and distal tapering of the humeri and femora to give a club-like appearance and that has material basis in homozygous or compound heterozygous mutation in the GPC6 gene on chromosome 13q32.
Identifier: DOID:0080844
Synonyms: Congenital Micromelic Dysplasia with Dislocation of Radius; GPC6-RELATED CONDITION; Micromelic dysplasia dislocation of radius; OMOD1; omodysplasia (Maroteaux); omodysplasia, autosomal recessive
Parent terms: is a autosomal recessive disease; is a omodysplasia
